SPHAR
Homo sapiens, miEAA, miRTarBase mature

microRNAs (15):
hsa-miR-125a-5p, hsa-miR-125b-5p, hsa-miR-1291, hsa-miR-1292-3p, hsa-miR-4319, hsa-miR-4731-5p, hsa-miR-5089-5p, hsa-miR-5589-5p, hsa-miR-619-5p, hsa-miR-6506-5p, hsa-miR-6775-3p, hsa-miR-6807-5p, hsa-miR-6866-5p, hsa-miR-7976, hsa-miR-877-5p
